Drugs and their targets in the Therapeutic Target Database (DSigDB)
Organism: Homo sapiens

CHEMBL382682: inhibitor of CACNA2D1, CACNG1
CHEMBL204646: inhibitor of CACNA2D1, CACNG1
CHEMBL377707: inhibitor of CACNA2D1, CACNG1
(S)-2-amino-2-phenylpropanoic acid: inhibitor of CACNA2D1, CACNG1
L-Phenylglycine: inhibitor of CACNA2D1, CACNG1
nitrendipine: drug s of CACNA2D1, CACNG1; blocker of CACNA2D1, CACNG1
CHEMBL208302: inhibitor of CACNA2D1, CACNG1
CHEMBL380950: inhibitor of CACNA2D1, CACNG1
DL-Homophenylalanine: inhibitor of CACNA2D1, CACNG1
CHEMBL380929: inhibitor of CACNA2D1, CACNG1
(S)-2-amino-3-cyclohexylpropanoic acid: inhibitor of CACNA2D1, CACNG1
Amino(2-fluorophenyl)acetic acid: inhibitor of CACNA2D1, CACNG1
CHEMBL208216: inhibitor of CACNA2D1, CACNG1
CHEMBL203616: inhibitor of CACNA2D1, CACNG1
isradipine: drug s of CACNA2D1, CACNG1; blocker of CACNA2D1, CACNG1
CHEMBL382417: inhibitor of CACNA2D1, CACNG1
CHEMBL380911: inhibitor of CACNA2D1, CACNG1
CHEMBL383441: inhibitor of CACNA2D1, CACNG1
CHEMBL377079: inhibitor of CACNA2D1, CACNG1
CHEMBL1081016: inhibitor of CACNA2D1, CACNG1
Ethionine: inhibitor of CACNA2D1, CACNG1
CHEMBL378582: inhibitor of CACNA2D1, CACNG1
CHEMBL204479: inhibitor of CACNA2D1, CACNG1
CHEMBL204963: inhibitor of CACNA2D1, CACNG1
CHEMBL204961: inhibitor of CACNA2D1, CACNG1
CHEMBL61092: inhibitor of CACNA2D1, CACNG1
7292-71-9: inhibitor of CACNA2D1, CACNG1
Gababutin: inhibitor of CACNA2D1, CACNG1
CHEMBL594478: inhibitor of CACNA2D1, CACNG1
Amino(2-thienyl)acetic acid: inhibitor of CACNA2D1, CACNG1
CHEMBL203743: inhibitor of CACNA2D1, CACNG1
5-Cyclohexylnorvaline: inhibitor of CACNA2D1, CACNG1
CHEMBL599217: inhibitor of CACNA2D1, CACNG1
CHEMBL204611: inhibitor of CACNA2D1, CACNG1
nifedipine: drug s of CACNA2D1, CACNG1; blocker of CACNA2D1, CACNG1
CHEMBL413572: inhibitor of CACNA2D1, CACNG1
14328-51-9: inhibitor of CACNA2D1, CACNG1
gabapentin: drug s of CACNA2D2; blocker of CACNA2D2
Sparfosic acid: inhibitor of CAD, CA4, CA2
CHEMBL510807: inhibitor of CALCA
